# Increased circulating free T3

Organism: Homo sapiens
Source: Human Phenotype Ontology gene annotations

An elevated concentration of free 3,3',5-triiodo-L-thyronine in the blood circulation.

Genes with this phenotype in their diseases (5):
- TRU-TCA1-1 (tRNA-SeC (anticodon TCA) 1-1): thyroid hormone metabolism, abnormal, 3 (OMIM:620198, 1/1)
- TSHR (thyroid stimulating hormone receptor): familial hyperthyroidism due to mutations in TSH receptor (OMIM:609152, 1/1)
- SLC16A2 (solute carrier family 16 member 2): Allan-Herndon-Dudley syndrome (ORPHA:59, frequent)
- TG (thyroglobulin): thyroid dyshormonogenesis 3 (OMIM:274700, 4/4)
- THRB (thyroid hormone receptor beta): Resistance to thyroid hormone due to a mutation in thyroid hormone receptor beta (ORPHA:566243, frequent); thyroid hormone resistance, generalized, autosomal dominant (OMIM:188570, 2/2)

Identifier: HP:0011788
Synonyms: Increased circulating free triiodothyronine; Increased serum free T3; Increased serum free triiodothyronine; Increased serum fT3
Parent terms: is a Abnormal circulating free T3 concentration
